Orcinus orca: curated Gene Ontology annotations
Source: UniProt-GOA
Evidence codes: ISS sequence or structural similarity

T-helper 17 cell lineage commitment (biological process, GO:0072540)
- IL6 (Interleukin-6): involved in, ISS

cell population proliferation (biological process, GO:0008283)
- IGF-1 (Insulin-like growth factor 1): involved in, ISS

cholesterol efflux (biological process, GO:0033344)
- APOE (Apolipoprotein E): involved in, ISS

chylomicron remnant clearance (biological process, GO:0034382)
- APOE: involved in, ISS

glucose homeostasis (biological process, GO:0042593)
- IL6: involved in, ISS

hepatocyte proliferation (biological process, GO:0072574)
- IL6: involved in, ISS

high-density lipoprotein particle assembly (biological process, GO:0034380)
- APOE: involved in, ISS

interleukin-6-mediated signaling pathway (biological process, GO:0070102)
- IL6: involved in, ISS

intermediate-density lipoprotein particle clearance (biological process, GO:0071831)
- APOE: involved in, ISS

lipoprotein biosynthetic process (biological process, GO:0042158)
- APOE: involved in, ISS

liver regeneration (biological process, GO:0097421)
- IL6: involved in, ISS

melanosome organization (biological process, GO:0032438)
- APOE: involved in, ISS

negative regulation of P-type sodium:potassium-exchanging transporter activity (biological process, GO:1903407)
- IGF-1: involved in, ISS

positive regulation of P-type sodium:potassium-exchanging transporter activity (biological process, GO:1903408)
- IGF-1: involved in, ISS

positive regulation of receptor signaling pathway via STAT (biological process, GO:1904894)
- IL6: involved in, ISS

regulation of glucagon secretion (biological process, GO:0070092)
- IL6: involved in, ISS

regulation of insulin secretion (biological process, GO:0050796)
- IL6: involved in, ISS

removal of superoxide radicals (biological process, GO:0019430)
- MB (Myoglobin): involved in, ISS

response to activity (biological process, GO:0014823)
- IL6: involved in, ISS

response to growth hormone (biological process, GO:0060416)
- IGF-1: involved in, ISS

response to insulin (biological process, GO:0032868)
- IGF-1: involved in, ISS

triglyceride-rich lipoprotein particle clearance (biological process, GO:0071830)
- APOE: involved in, ISS

vascular endothelial growth factor production (biological process, GO:0010573)
- IL6: involved in, ISS

very-low-density lipoprotein particle clearance (biological process, GO:0034447)
- APOE: involved in, ISS

heparan sulfate proteoglycan binding (molecular function, GO:0043395)
- APOE: enables, ISS

heparin binding (molecular function, GO:0008201)
- APOE: enables, ISS

identical protein binding (molecular function, GO:0042802)
- APOE: enables, ISS

low-density lipoprotein particle receptor binding (molecular function, GO:0050750)
- APOE: enables, ISS

nitrite reductase activity (molecular function, GO:0098809)
- MB: enables, ISS

oxygen carrier activity (molecular function, GO:0005344)
- MB: enables, ISS

peroxidase activity (molecular function, GO:0004601)
- MB: enables, ISS

cytoplasm (cellular component, GO:0005737)
- SRY (Sex-determining region Y protein): located in, ISS

extracellular exosome (cellular component, GO:0070062)
- APOE: located in, ISS

extracellular matrix (cellular component, GO:0031012)
- APOE: located in, ISS

extracellular region (cellular component, GO:0005576)
- IL6: located in, ISS
- APOE: located in, ISS
- IL10 (Interleukin-10): located in, ISS
- IGF-1: located in, ISS

extracellular vesicle (cellular component, GO:1903561)
- APOE: located in, ISS

high-density lipoprotein particle (cellular component, GO:0034364)
- APOE: part of, ISS

intermediate-density lipoprotein particle (cellular component, GO:0034363)
- APOE: part of, ISS

low-density lipoprotein particle (cellular component, GO:0034362)
- APOE: part of, ISS

mitochondrial inner membrane (cellular component, GO:0005743)
- MT-CYB (Cytochrome b): located in, ISS

multivesicular body, internal vesicle (cellular component, GO:0097487)
- APOE: located in, ISS

nuclear speck (cellular component, GO:0016607)
- SRY: located in, ISS

nucleus (cellular component, GO:0005634)
- SRY: located in, ISS

sarcoplasm (cellular component, GO:0016528)
- MB: located in, ISS

very-low-density lipoprotein particle (cellular component, GO:0034361)
- APOE: part of, ISS
